# cell cortex part (GO:0044448)

Organism: Caenorhabditis elegans
Source: WormEnrichr library GO Cellular Component AutoRIF Predicted zscore
Set type: genes predicted for the term from their co-expression with genes already linked to it

Genes (200):
ama-1, ani-1, apc-17, apr-1, arid-1, aspm-1, athp-1, atm-1, attf-3, B0511.12, bltp-2, C32D5.10, C50F2.2, cbp-1, ccr-4, cdk-2, ced-3, cip-2A, citk-1, citk-2, cmtr-1, cnk-1, crml-1, csk-1, cul-3,
D1044.6, depd-5, dhhc-8, dna-2, dock-11, dog-1, dpy-28, ect-2, eel-1, efa-6, egg-6, emb-5, F26F2.7, F33E11.3, F41H10.3, F56C9.10, fcho-1, gap-3, gei-6, gex-3, gld-4, glp-1, gls-1, gsox-1, H05C05.1,
hcp-1, hcp-2, hcp-4, hcp-6, hex-3, him-1, hmp-2, hrde-1, hrpu-1, hsr-9, icp-1, ifet-1, inpp-4B, ints-1, isw-1, K12D12.5, kin-4, klp-18, klp-19, lat-1, lem-2, let-418, let-711, let-765, let-99,
lex-1, lin-13, lin-36, M03C11.3, M04F3.5, M106.2, maco-1, maph-1.2, mask-1, math-33, mcd-1, mcm-2, mel-11, mel-28, mep-1, mes-4, mip-2, morc-1, mrck-1, mtm-3, mys-2, nefr-1, nemp-1, nhl-2, nos-3,
npp-10, npp-14, npp-21, npp-3, npp-6, npp-7, npp-8, npp-9, par-3, par-4, pcmd-1, phf-10, picd-1, pig-1, pis-1, plk-1, pod-1, pold-1, pole-1, ppm-1.D, pqe-1, pqn-20, pqn-59, pqn-87, prp-8,
puf-10, R10E4.11, rbm-26, rga-4, rha-1, rict-1, rif-1.1, rig-4, rod-1, rsa-2, sam-10, sas-1, scc-1, scc-2, scc-3, sep-1, set-16, set-9, sftb-1, sin-3, sinh-1, slmp-1, smc-3, smc-4, smc-6,
smgl-2, snf-6, snrp-200, sop-3, spt-5, src-1, srgp-1, ssl-1, sumv-1, sup-17, sur-2, swsn-7, T19B4.5, T24B8.7, taf-2, taf-6.2, tam-1, tim-1, tlk-1, tmem-131, top-2, trcs-2, tres-1, trr-1, tsct-2,
uba-2, ubr-5, ubxn-3, ulp-2, unc-40, unc-71, vab-1, W04A8.6, wee-1.3, wnk-1, wve-1, xpo-1, Y41D4B.4, Y48G1C.8, Y50D7A.8, Y53F4B.9, Y56A3A.16, Y57A10A.31, Y77E11A.7, Y79H2A.3, zfr-1, ZK688.5, ztf-20, zyg-12, zyg-9
